Relations of Homo sapiens COG5 in curated interaction databases, through Pathway Commons

COG5 interacts with APC (IntAct/BioGRID) [PMID 20936779]; ARSF (BioGRID) [PMID 33961781]; ATP7A (IntAct/BioGRID) [PMID 28514442, 33961781]; BSG (IntAct/BioGRID) [PMID 26186194, 28514442, 33961781]; C9orf78 (BioGRID) [PMID 35241646]; CCDC136 (IntAct/BioGRID) [PMID 28514442, 33961781]; CD274 (IntAct/BioGRID) [PMID 26186194, 28514442, 33961781]; CD40 (BioGRID) [PMID 33961781]; CDC42 (BioGRID) [PMID 35831314]; CDKN1A (IntAct/BioGRID) [PMID 30833792]; CMTM8 (BioGRID) [PMID 33961781]; COG1 (IntAct/BioGRID/HPRD) [PMID 11980916, 22939629, 26344197, 28514442, 33961781, 35831314]; COG2 (IntAct/BioGRID/HPRD) [PMID 11980916, 22939629, 26344197, 28514442, 33961781, 35831314]; COG3 (IntAct/BioGRID/HPRD) [PMID 11980916, 22939629, 26186194, 26344197, 28514442, 33961781 and 1 more]; COG4 (IntAct/BioGRID/HPRD) [PMID 11980916, 15047703, 22939629, 26344197, 28514442, 33961781 and 1 more]; COG6 (IntAct/BioGRID/HPRD) [PMID 11980916, 22939629, 26344197, 28514442, 33961781, 35831314]; COG7 (IntAct/BioGRID/HPRD) [PMID 11980916, 15047703, 22863883, 22939629, 26344197, 26871637 and 3 more]; COG8 (IntAct/BioGRID/HPRD) [PMID 11980916, 22939629, 28514442, 33961781, 35831314]; COMMD8 (IntAct/BioGRID) [PMID 28514442, 33961781]; COMTD1 (IntAct/BioGRID) [PMID 26186194, 28514442, 33961781]; CYB5B (BioGRID) [PMID 33961781]; DISC1 (IntAct) [PMID 31413325]; DTNBP1 (IntAct/BioGRID) [PMID 26186194, 28514442, 33961781]; EBAG9 (BioGRID) [PMID 34079125]; EFNA4 (BioGRID) [PMID 33961781].
COG5 interacts with EGFR (BioGRID) [PMID 23956138]; EXOC1 (IntAct) [PMID 31413325]; FAM234A (BioGRID) [PMID 33961781]; FAM50A (BioGRID) [PMID 35831314]; FOXB1 (IntAct/BioGRID) [PMID 25609649]; FOXL1 (IntAct/BioGRID) [PMID 25609649]; GPR17 (BioGRID) [PMID 33961781]; GPR182 (BioGRID) [PMID 33961781]; HSPA8 (BioGRID) [PMID 32687490]; IFFO1 (IntAct/BioGRID) [PMID 28514442, 33961781]; ILVBL (BioGRID) [PMID 33961781]; KRT27 (BioGRID) [PMID 33961781]; LEO1 (BioGRID) [PMID 33961781]; LMBR1L (BioGRID) [PMID 31073040]; MAX (BIND) [PMID 12808131]; MEFV (BioGRID/HPRD) [PMID 10782044]; MYC (BIND) [PMID 12808131]; NEK7 (IntAct) [PMID 20360068]; NIN (IntAct/BioGRID) [PMID 28514442, 33961781]; NPTN (BioGRID) [PMID 33961781]; NTRK1 (BioGRID) [PMID 25921289]; OCIAD1 (BioGRID) [PMID 33961781]; ODAD1 (BioGRID) [PMID 33961781]; P2RY6 (IntAct/BioGRID) [PMID 30833792]; PARP16 (IntAct/BioGRID) [PMID 26186194, 28514442, 33961781].
COG5 interacts with PCDHA4 (BioGRID) [PMID 33961781]; PCM1 (IntAct/BioGRID) [PMID 28514442, 33961781]; PLEKHA4 (BioGRID) [PMID 31091453]; PXN (BIND) [PMID 15163412]; RAC1 (IntAct/BioGRID) [PMID 20936779]; RAF1 (HPRD) [PMID 12717443]; RET (BioGRID) [PMID 28514442, 33961781]; RHOA (BIND) [PMID 15834426]; SLC25A28 (IntAct/BioGRID) [PMID 30833792]; STK24 (BioGRID) [PMID 26344197]; STX4 (IntAct/BioGRID) [PMID 28514442]; TACSTD2 (BioGRID) [PMID 33961781]; TAF1 (BIND) [PMID 12808131]; TESK1 (HPRD) [PMID 12027893]; TRAF5 (BioGRID) [PMID 21903422]; TRIM67 (BioGRID) [PMID 36215168]; UNC93B1 (IntAct/BioGRID) [PMID 30833792]; VCP (BioGRID) [PMID 23383273]; VSIG1 (IntAct/BioGRID) [PMID 28514442]; VSIG2 (IntAct/BioGRID) [PMID 26186194, 28514442, 33961781]; ZFPL1 (BioGRID) [PMID 34079125].
COG5 is in a complex with COG1 (IntAct/CORUM) [PMID 11980916, 14681455, 15047703, 16020545, 27066481, 31381138]; COG2 (IntAct/CORUM) [PMID 11980916, 14681455, 15047703, 16020545, 27066481, 31381138]; COG3 (IntAct/CORUM) [PMID 11980916, 14681455, 15047703, 16020545, 27066481, 31381138]; COG4 (IntAct/CORUM) [PMID 11980916, 14681455, 15047703, 16020545, 27066481, 31381138]; COG6 (IntAct/CORUM) [PMID 11980916, 14681455, 15047703, 16020545, 27066481, 31381138]; COG7 (IntAct/CORUM) [PMID 11980916, 14681455, 15047703, 16020545, 27066481, 31381138]; COG8 (IntAct/CORUM) [PMID 11980916, 14681455, 15047703, 16020545, 27066481, 31381138].